Organism: Homo sapiens
Source: Harmonizome dataset GWASdb SNP-Disease Associations
Set type: disease
Association: gene-disease associations by manual GWAS curation
Measurement: genetic association by data aggregation from genome-wide association and other genetic association studies

Genes (723):
KITLG, KLK3, TERT, DMRT1, HNF1B, TIPARP, CLPTM1L, MSMB, ATF7IP, BAK1, ITGA6, KLKP1, SLC45A3, MAD1L1, RGS17, ZNF652, CACNA2D3, SGCD, ZGPAT, CDH13, PTPRD, NSF, PDLIM5, FERMT2, BABAM1,
MAGI1, HAGLR, DAB1, NRG3, EGFR, SRGAP1, SIDT1, AFM, BRIP1, LINC00336, RFX6, THADA, INTS2, ITPR3, MLPH, BNC2, RFWD3, CTIF, CELSR1, MDM4, CALCR, MALRD1, FHIT, SLC51A, CSMD1,
CLPB, VWDE, ZFAND4, FARP1, CNTNAP2, GRM7, EBF2, SMAD6, PCDH9, KLHL32, APP, TRAPPC9, PTPRJ, CPS1, EYS, SHROOM2, CENPE, PKHD1, PDE11A, PRKG1, PLEKHM1, EXOC1, SKAP1, EEFSEC, FRMD5,
SUPT3H, AIG1, MDGA2, MAP2, RYR2, ARFGEF1, SHLD1, GALNT1, TRIM8, SLC22A3, CACNA1C, CHMP4C, CYP2C8, ELMO1, ADAMTSL3, ANKFN1, PXDNL, ERBB4, CHD9, ZNF385D, TPK1, CHST11, BMPR1B, NRXN3, CADM1,
LMTK2, MCM3AP, SPMIP2, FRMD4A, USP45, PAX2, SLX9, GRIN2B, KCNJ3, LHPP, LPA, RPS6KA2, SDHAF3, ALPK3, FGF12, DEUP1, AOX2P, SNTG1, PRR16, SOX5, DCLK1, ARMC8, MEMO1, LINC00540, LINC00578,
PTPRM, TFEC, ASS1, EIF3E, LDB2, COL13A1, SRD5A3, C6orf89, SEZ6L, NGEF, FBLN1, ESRRG, PARD3B, PPM1E, TBC1D22A, SLC8A1, MACROD1, GBA3, KIAA1217, DOP1A, LIMCH1, KIF13B, NOTCH4, FARP2, SERPINB11,
GARIN1B, HS3ST4, SORCS1, UMODL1, ABCC11, SCHIP1, CADM2, PCDH15, LOC339862, AKNAD1, MED13, EHBP1, ARMC2, WHRN, SBF2, TMEM132D, LOC728755, ASTN2, IQCJ, LUZP2, NTM, UBE2W, ELOVL6, ASPA, KCNB1,
ATP6V1E1, LAMA2, GLIS3, ANKS1B, FAT4, SNCA, KMO, FAM163A, ABCC5, SCUBE1, CFAP61, GALNTL6, CD38, CCDC174, DCAF4, SLC9A9, ITGB2, MAN2B2, LYN, CLOCK, CSPP1, NXPH1, TRMT9B, HPGDS, LINC01621,
SNAP25, PELP1, SEMA3E, FGF6, FRMD6, SCN3A, ARHGAP15, NKAIN3, OSBPL1A, NUP160, CLIC5, ENTREP2, SGK1, TMEM165, MACROD2, PDZRN3, TOX, IRAK3, MICOS10-NBL1, CFAP299, CNTN5, KIF16B, ATXN1, SPTBN1, LRP5L,
SAMD3, FAM111B, PADI3, RELN, KLK2, ERC2, SLIT1, RBFOX1, PRKCB, DOCK1, MLLT10, KCNN3, ZBTB38, UCK2, PITX1, NBEA, MAGED1, KCNMA1, CCHCR1, SLC25A44, GRHL1, FGF10, ITGA4, PRDM14, FSHR,
MICAL3, FOXP4, LDAH, CEP152, ANKLE1, KLK15, ANKRD44, GRIK1, HARS1, IK, CTBP2, GNA12, PALLD, FGD5, CTNNBL1, HLA-DPB1, GLB1, SRA1, RBFOX3, DCT, TTC7A, TNRC6B, PLCL1, TEX14, NBAS,
CLINT1, BOLL, PTGFRN, PCDHA4, SLX4, UPF2, MOB3B, CRACD, AKAP6, MAPK4, PCDHA7, PCDHGA2, CLDN11, PDE3A, FLJ45872, PCDH11X, IFNLR1, BAIAP2L1, DNAH12, RNASE9, ZNF385B, ROBO1, ZRANB1, CTNNA3, NRG1,
ADD2, AKAP9, COQ10B, ANK2, LRP1B, HLA-F-AS1, LOC643623, CTDSPL, TSEN2, EVC, JAZF1, CFTR, APBB3, PIEZO2, ZNF607, CDK14, SHISA9, ADGRL2, RFTN2, PCDHGA1, LOC63930, HAPLN1, FLVCR2, PCDHA6, PCDHA1,
LPP, ZNF280B, ACOXL, AOPEP, RMDN2, ABLIM1, TNC, CCDC178, ANXA13, TMTC2, RARS1, DMC1, SPATA16, KIF13A, GLI2, LIPG, CELA2A, EPHA10, FAM124A, ZHX3, USP10, CNNM3, BIK, APBA2, LILRB4,
ADGRF2P, GTPBP1, PLEKHA7, FYCO1, ARHGAP35, PCDHA2, KAT2B, DTNB, ADAM12, LINC00189, PDE1A, DCC, LINGO2, WWOX, AKAP13, ABCC1, TOP1, ZC3HAV1, CNTN4, IL16, OGFRL1, FRMD8, TRMT2A, SF3B1, IL7R,
CPED1, TTC23, HSP90AA6P, GALNT10, POFUT3, GIMAP8, PCSK6, ATG14, RYR1, PALS1, DGKB, IQSEC3, PPP2R2B, ITPR2, SMYD3, NLGN1, LOC339975, METTL2A, SPINT1, MAP3K21, NTNG1, GPR149, CHN2, BSG, DERA,
MAN1B1, SUN2, SLC26A3, NEDD4L, SHROOM3, LOC146513, MCTP1, ZMYND15, FAM227B, PLK3, RNF144B, TTYH1, DNAH6, CASZ1, GALNT14, LOC100507195, ITPR1, LMO7, GARIN2, ZNF827, BTNL2, CTNNA2, DAB2IP, CDK8, HLA-B,
ENAM, UBASH3B, ABCC6, ALKBH6, SMAD3, IRF2BP2, RAB3C, ANO2, MAP4K4, USH2A, CLIP3, SLC6A3, SUSD5, COL25A1, GATA2, PRICKLE1, KIF1A, NOL8, FADS2, PHACTR1, KIAA1671, CAPSL, RBMS3, NCOR2, SCARB1,
DSE, P3H2, TOGARAM1, SLC9C2, PTPRG, RERE, PTPRO, HMCN2, PAQR5, GPA33, VIT, PEX5L, RHD, CLCN6, ITGAM, ADARB2, KCNIP1, AIFM2, SP100, SECTM1, TMEM248, ZBTB7C, MYLK, SCFD2, CENPP,
ZNF407, DYSF, EGFLAM, BICC1, ARHGAP8, EIF2B3, GTSF1, GDF3, RNF168, KCNQ1, FADS1, RNLS, FMN2, SPON1, CNBD1, GRID2, FAM13A, AGBL1, DPH6, SPAG16, ADGRA3, ELAVL2, NAALADL2, FSTL5, ABLIM2,
HERC2, FSTL4, CLSTN2, EIF2S1, TAFA5, PELI2, FOXP1, MRPL23, VTI1A, MAGI2, CCSER1, CAMTA1, NRDC, PRLR, CFAP43, ARHGEF10, NEGR1, EPHB2, DENND4B, PTPRS, SLC8B1, PTPRK, PTCH2, TMEM87A, TMEM258,
TSPAN15, PPA2, HTT, BRD1, HDAC4, TNIK, MYRF, NMRAL2P, CEP112, LOC339166, MTUS2, AP1S3, CLASP2, ARHGEF3, SFMBT2, MAST4, DLG2, PRKN, GNAI1, NUDT3, PITPNM3, OSBPL5, RERG, GATAD2B, MIS18BP1,
TNFSF10, ZFPM2, FGFR2, DOCK5, ECM2, RGS7, SLC39A1, PLPP3, CDH23, PLEKHH2, LRP1, LNX1, DGKI, FRY, TMEM222, CEP128, UNC13C, DSCAM, NAV2, DSCAML1, WDR72, TTC4, BTNL8, DMPK, GABRB1,
CDH12, AADACL3, PLD5, MRPL47, ARID1A, SMAD7, ANK1, SERINC5, INSC, ST8SIA6, SEMA5A, LOXHD1, MARCHF1, SLC24A3, MTHFR, TMEM183A, SPIDR, SLIT3, MROH2A, SCLT1, UST, RAI1, SEZ6, GALNT13, CDH4,
SLX4IP, LOC100287010, MYO3B, MTUS1, ERN2, ADGRB3, LINC00687, ROBO4, RANBP1, PLA2G4C, SASH1, RAD21, ONECUT2, ICAM5, NOX4, DLGAP1, NDFIP1, XRN1, BBS12, GSTO1, ZNRF1, RALYL, NPHS2, ARHGAP10, ROBO2,
PDCL2, CHD2, SDK1, FCHSD1, SH2D4B, ACER1, IKBIP, APAF1, NELFE, RAB30, TMPRSS4, IL18, ABCA8, GRIN3A, POU6F1, ZFYVE1, TGFBR3, SH2D7, SLC2A5, BLOC1S5-TXNDC5, CETN4P, TCF3, LRCH1, ABCB5, CACHD1,
CPM, PCSK2, MRO, GPAT3, RPTOR, STYK1, BABAM2, TMEM167A, GARNL3, CGN, SLC35D4, TLL1, GBP3, TEAD1, ALK, HS6ST3, ADAM23, SPPL2A, ZFAT, CDYL2, RNF141, NFIA, TACC2, UBE2S, OPRD1,
BMP6, KCTD16, E2F5, PDE4D, FASTKD4, FOXN3, CDHR3, CDKAL1, IFNAR2, MBD5, LRRCC1, SCOC, SMAGP, KIAA0825, RGS5, RPSAP52, MED12L, SCN9A, FYN, AUTS2, CAP2, HLA-DPA1, FGF5, CTNND2, TTC12,
HEATR1, RIC1, GPN1, LINC01630, GAS2, CUL5, FANCL, CS, CACNG2, SFXN1, DACH2, FMNL2, SND1, LOC145845, PEX1, VWF, RNF103-CHMP3, NFYC, R3HDM1, ADAMTS9, IL1RAPL1, MLLT3, GLRA3

Gene list: reproductive organ cancer
An organ system cancer that is manifested in the reproductive organs. (Human Disease Ontology, DOID_193)
Link: http://jjwanglab.org/gwasdb/gwasdb2/gwasdb2/go_trait/DOID:193
